Gene set: SEA domain
Species: Homo sapiens
Database: Harmonizome dataset InterPro Predicted Protein Domain Annotations
Link: https://www.ebi.ac.uk/interpro/entry/IPR000082
Set type: protein domain
Association: protein-protein domain associations by sequence similarity to domain signatures
Measurement: association by computational motif search

Genes (21):
- ST14 (ST14 transmembrane serine protease matriptase)
- TMPRSS11D (transmembrane serine protease 11D)
- TMPRSS7 (transmembrane serine protease 7)
- TMPRSS6 (transmembrane serine protease 6)
- HSPG2 (heparan sulfate proteoglycan 2)
- ADGRF1 (adhesion G protein-coupled receptor F1)
- MUC17 (mucin 17, cell surface associated)
- MUC16 (mucin 16, cell surface associated)
- UMODL1 (uromodulin like 1)
- TMPRSS15 (transmembrane serine protease 15)
- IMPG2 (interphotoreceptor matrix proteoglycan 2)
- AGRN (agrin)
- TMPRSS11B (transmembrane serine protease 11B)
- MUC12 (mucin 12, cell surface associated)
- ADGRF5 (adhesion G protein-coupled receptor F5)
- MUC1 (mucin 1, cell surface associated)
- MUC13 (mucin 13, cell surface associated)
- TMPRSS11E (transmembrane serine protease 11E)
- TMPRSS11F (transmembrane serine protease 11F)
- TMPRSS11A (transmembrane serine protease 11A)
- IMPG1 (interphotoreceptor matrix proteoglycan 1)
